# DMTF1 (cyclin D binding myb like transcription factor 1)

Organism: Homo sapiens
Source: DoRothEA, low-confidence levels D and E
Confidence scale: A (highest, curated) to E (lowest, predicted from motifs or co-expression)

Confidence E, positive mode of regulation (716):
AADAT, ABCA10, ADAM32, ADD3, ADPGK, AGAP4, AGAP6, AGAP9, AGBL3, AGO3, AGO4, AHSA2P, ALG10B, ALG13, ALS2, AMY2B, ANAPC4, ANAPC5, ANKAR, ANKRA2, ANKRD10, ANKRD26, ANKRD36, ANKRD36B, ANKRD44,
ANKRD49, APAF1, APBB3, ARGLU1, ARHGAP12, ARHGAP19, ARHGAP21, ARHGEF7, ARID2, ARMC2, ARMCX4, ASB3, ASXL1, ATAD2B, ATF2, ATF7, ATG12, ATM, ATP10D, ATP6AP1L, ATXN1, ATXN3, BAZ2B, BBIP1, BBS1,
BBS4, BCLAF1, BCLAF3, BIVM, BLTP1, BPTF, BRAF, BRD10, BRWD1, BTAF1, BTN2A1, C12orf76, C2CD5, C2orf68, C2orf92, C8orf44, CAPN3, CAPRIN2, CAPS2, CARF, CARINH, CATSPER2, CATSPERE, CCDC14, CCDC146,
CCDC180, CCDC191, CCDC30, CCDC39, CCDC66, CCNL1, CCNL2, CCNT2, CDC16, CDK13, CDRT4, CELF1, CENPC, CENPT, CEP135, CEP162, CEP164, CEP192, CEP290, CEP295, CEP43, CEP44, CEP83, CEP85L, CEP95,
CEP97, CFAP44, CFAP54, CFAP70, CFAP91, CFLAR, CGGBP1, CHIC1, CHKB, CIBAR1, CLEC2D, CLHC1, CLK1, CLK3, CLK4, CNOT2, CNTRL, COX20, CPAP, CPLANE1, CPNE1, CPSF6, CPSF7, CRAMP1, CRBN,
CREB1, CREBZF, CRYZL1, CSAD, CSPP1, CTC1, CTPS2, CUBN, CYP4V2, CYSLTR1, DCAF17, DCP2, DCUN1D4, DDHD1, DDX17, DDX39B, DDX47, DDX5, DDX60L, DGKE, DIDO1, DIP2A, DNAJB14, DNHD1, DNM3,
DONSON, DOP1A, DPH7, DRC3, DTX3, DUT, DYNC2LI1, DYNLT2, EED, EFCAB13, EFHC1, EIF2D, ELF2, ELMOD3, ELP1, ENGASE, ENTPD1, EPC1, EPG5, EPM2AIP1, ERCC3, ERO1B, ERVW-1, ESR1, ETNK1,
EXOC1, EZH1, FAM111A, FAM133B, FAM13B, FAM149B1, FAM156A, FAM193B, FAM219B, FAM228B, FANCL, FAR1, FBXL2, FBXW7, FGFR1OP2, FMNL2, FMNL3, FMR1, FRA10AC1, FUBP1, GABBR1, GABPB2, GABRE, GANC, GATAD1,
GDI1, GGT7, GLCCI1, GLS, GNRH1, GOLGA6L4, GOLGA6L9, GOLGA8A, GOLGA8B, GOLGA8N, GOLGA8R, GOLGA8S, GOPC, GPALPP1, GPATCH2L, GPATCH8, GPBP1L1, GPCPD1, GPR135, GPR173, GSAP, GSG1, GSTM2, HACE1, HARS2,
HAUS3, HDAC6, HECTD2, HECTD4, HELZ, HEMK2, HERC4, HMBOX1, HMGN1, HNRNPA1L2, HNRNPA2B1, HNRNPDL, HNRNPH1, HNRNPH3, HP1BP3, HYCC2, HYPK, IFT172, IFT20, IFT80, IFT81, IGIP, IKBKB, IKZF5, IL15,
ILKAP, ING5, INO80D, INO80E, INPP4A, INTS3, INTS6L, INTU, ITSN2, JMJD7-PLA2G4B, KANSL1L, KANSL3, KATNBL1, KCTD7, KDM4C, KHDC4, KIAA0753, KIAA1328, KIDINS220, KIF27, KIN, KLC1, KLF8, KLHDC1, KLHL3,
KMT2A, KMT2E, KNTC1, KPNA5, KRABD4, KRIT1, L3MBTL1, LAS1L, LATS1, LCOR, LENG8, LMLN, LRCH3, LRIG2, LRRC37A, LRRC37A3, LRRC37B, LRRK2, LTBP3, LUC7L, LUC7L2, LUC7L3, LYST, MAK, MAP3K7,
MATCAP1, MATR3, MBTD1, MDM4, MED12, MED23, MED28, METTL17, METTL3, MGAT4C, MINDY2, MIPOL1, MITD1, MKNK1, MLH3, MLLT10, MLLT6, MON2, MORC3, MPHOSPH8, MRNIP, MSANTD2, MSL1, MSS51, MTERF2,
MTF2, MTR, MTX3, MYH7B, MYO15B, MZF1, N4BP2L1, N4BP2L2, NAA16, NAB1, NAGK, NAPB, NBPF11, NBPF12, NBPF15, NBPF20, NBPF9, NCBP3, NEMP1, NFE2L3, NFRKB, NHLRC2, NHLRC3, NHS, NICN1,
NISCH, NKTR, NLRP1, NPHP1, NPHP3, NPIPA1, NPIPA7, NPIPB4, NPIPB5, NR2C1, NR2C2, NRBP2, NSD3, NSUN6, NUDT6, NXF1, ODF2L, OFD1, OGA, OGG1, OGT, OPHN1, ORC4, OSGEPL1, OTUD3,
PABIR2, PABPC1L, PAGR1, PAN2, PAN3, PARP6, PARP8, PAXBP1, PCF11, PCGF3, PCID2, PCMTD1, PCMTD2, PCNX4, PDE6C, PDE7A, PEAK1, PEX1, PHC1, PHF11, PHF20L1, PHIP, PHKA2, PHYKPL, PIGG,
PIK3C2A, PJVK, PLCG1, PLEKHH2, PLGLB1, PMS1, PNISR, PNN, POFUT2, POGZ, POLG2, POLI, POLK, PON3, PPIP5K2, PPP1R3E, PPP6R3, PPT2-EGFL8, PPWD1, PRCD, PRELID3A, PROX2, PRP4K, PRPF3, PRPF39,
PRR3, PRR4, PRRT2, PRSS53, PSMD8, PTAR1, PTBP2, PTCD3, PUS10, PVRIG, PWWP2A, R3HDM2, RAB28, RAB2B, RABL2A, RABL2B, RAD52, RALGAPA1, RAPGEF6, RASA1, RASA2, RBAK, RBBP6, RBM25, RBM26,
RBM39, RBM41, RBM5, RBM6, RBMX, RC3H1, RCOR3, RDH16, REV1, RFX3, RHD, RIC3, RIMKLB, RNF217, RNPC3, RPAP2, RSRC2, RSRP1, RUFY2, RUFY3, RWDD3, S100PBP, SAFB2, SCAI, SDR39U1,
SEC31B, SEC61A2, SENP6, SENP7, SERPINA10, SETD5, SETDB1, SETDB2, SF3B1, SFI1, SFSWAP, SGIP1, SH3YL1, SHISA9, SIN3B, SLC25A27, SLC25A36, SLC26A11, SLC35A1, SLC35B3, SLC35E2B, SLC38A6, SLC39A10, SLF2, SLTM,
SMAD4, SMAD5, SMCHD1, SMG1, SMURF2, SNRNP48, SNRNP70, SP110, SPATA7, SPEF2, SPIN3, SREK1, SRRM1, SRSF1, SRSF10, SRSF11, SRSF5, SRSF6, SRSF7, SS18L1, STAG3, STAT2, STIM2, STK36, STRADA,
STX16, SUGP2, SUN1, SUPT20H, SUPT7L, SWT1, SYCP2, TAF1, TARDBP, TAS2R14, TAS2R20, TAS2R5, TASOR, TBC1D12, TBC1D32, TBL1XR1, TCERG1, TDRD3, TDRD6, TDRP, TET2, THBS3, THOC1, THOC2, THUMPD2,
TIA1, TIAL1, TLCD5, TMEM161B, TMEM260, TNRC6A, TNRC6B, TPP2, TRA2A, TRAF1, TRAF5, TRANK1, TRAPPC2, TRIM52, TRIM73, TRMT10B, TRMT13, TRPC1, TRPM7, TSC1, TSLIG2, TTBK2, TTC13, TTC14, TTC17,
TTC21A, TTC3, TTC31, TTLL3, TUBE1, TUBGCP6, TUT4, TYW5, U2AF1, U2SURP, UBAP1L, UBN2, UBR2, UHRF2, UNK, UPF3A, USP40, USP48, USP49, VPS13C, VPS36, VPS8, WBP1, WDPCP, WDR11,
WDR27, WDR33, WDR48, WDR73, WNT2B, WSB1, XAF1, YTHDC1, YTHDC2, ZBED5, ZBED8, ZBTB1, ZBTB25, ZBTB26, ZBTB37, ZBTB8B, ZC2HC1A, ZC3H11A, ZC3H11D, ZC3H12B, ZC3H6, ZC3H7A, ZC3H8, ZCCHC8, ZDBF2,
ZDHHC17, ZDHHC21, ZFC3H1, ZFP14, ZFP28, ZFP62, ZFP90, ZFYVE16, ZMAT1, ZMYM1, ZMYM5, ZMYM6, ZNF117, ZNF12, ZNF133, ZNF140, ZNF141, ZNF154, ZNF160, ZNF169, ZNF175, ZNF182, ZNF207, ZNF211, ZNF224,
ZNF23, ZNF235, ZNF236, ZNF248, ZNF251, ZNF280D, ZNF292, ZNF300, ZNF302, ZNF326, ZNF333, ZNF337, ZNF345, ZNF354B, ZNF354C, ZNF37A, ZNF397, ZNF417, ZNF431, ZNF445, ZNF471, ZNF493, ZNF496, ZNF506, ZNF512,
ZNF514, ZNF518A, ZNF519, ZNF525, ZNF528, ZNF529, ZNF540, ZNF546, ZNF548, ZNF558, ZNF559, ZNF571, ZNF577, ZNF585A, ZNF587, ZNF605, ZNF621, ZNF638, ZNF655, ZNF662, ZNF674, ZNF678, ZNF700, ZNF721, ZNF736,
ZNF738, ZNF780B, ZNF783, ZNF789, ZNF791, ZNF793, ZNF808, ZNF83, ZNF84, ZNF841, ZNF862, ZNF875, ZNF891, ZNF91, ZRANB2, ZSCAN30
